Uukuniemi virus S23: curated Gene Ontology annotations
Source: UniProt-GOA
Evidence codes: EXP inferred from experiment; IDA direct assay; IPI physical interaction; ISS sequence or structural similarity

protein binding (molecular function, GO:0005515)
- GP (Envelopment polyprotein): enables, IPI with UniProtKB:Q92538 PMID:31570497

RNA-templated viral transcription (biological process, GO:0039696)
- L (RNA-directed RNA polymerase L): involved in, ISS

negative stranded viral RNA replication (biological process, GO:0039689)
- L: involved in, ISS

viral budding from Golgi membrane (biological process, GO:0046760)
- GP: involved in, IDA PMID:7625126

viral budding via host ESCRT complex (biological process, GO:0039702)
- GP: involved in, IDA PMID:7625126

host cell Golgi apparatus (cellular component, GO:0044177)
- L: located in, ISS
- N (Nucleoprotein): located in, ISS

host cell Golgi membrane (cellular component, GO:0044178)
- GP: located in, EXP PMID:17670814; located in, EXP PMID:9151865; located in, EXP PMID:9811692

host cell cytoplasm (cellular component, GO:0030430)
- NSS (Non-structural protein NS-S): located in, EXP PMID:28680969
- N: located in, ISS

host cell endoplasmic reticulum-Golgi intermediate compartment (cellular component, GO:0044172)
- L: located in, ISS
- N: located in, ISS

host cell nucleus (cellular component, GO:0042025)
- N: located in, ISS
